Gene list: Stomach carcinoma
Species: Homo sapiens
Database: Enrichr library Rare Diseases GeneRIF Gene Lists
Set type: genes associated with a disease
Resource: https://www.ncbi.nlm.nih.gov/gene/about-generif

Genes (120):
MIR223, MMP7, MTHFR, XRCC1, CDX2, MIR124-1, ADAM17, YAP1, VEGFA, PTEN, MIR9-1, SOX2, GSK3B, TFF3, GAST, FOXO1, IGF1R, ERBB3, AFP, IL6, MUC5AC, CXCL12, CLDN1, PDCD1, MMP9,
NOTCH1, FOXM1, PTP4A3, KRAS, TWIST1, PIK3CA, RAC1, CEACAM1, MAPK1, MYC, ABCB1, FOXP3, KLF8, NFKB1, IGF2BP3, FGFR2, EZH2, CDKN1A, GNAS, SPP1, ERCC1, ZEB2, EGFR, YBX1, MET,
TLR4, MACC1, MTOR, MLH1, NOTCH2, TNF, CCND1, SRF, HGF, MKI67, AKT1, CD274, PAK1, PTGS2, PLCE1, TERT, MIR200B, MIR421, STAT3, CREB1, SNAI1, MIR29C, PARP1, BECN1, CTNNB1,
BCL2, ARID1A, KLF4, OGG1, IL17A, PROM1, HOTAIR, NKX2-1, ATM, CXCR4, RUNX3, RHOA, MDM2, NFE2L2, CXCL8, MUC6, CLDN18, BIRC5, LGR5, CD44, HIF1A, IL10, PGC, MIR34A, AQP3,
MUC1, ALDH1A1, WNT5A, TP53, TGFB1, MIR200C, IL1B, ERBB2, MMP2, CDH1, CDH17, CEACAM5, VEGFC, DKK3, CDKN2A, RASSF1, CDKN1B, APC, FSCN1, MIR21
